cellular response to alkaloid
Homo sapiens, Gene Ontology annotations

Any process that results in a change in state or activity of a cell (in terms of movement, secretion, enzyme production, gene expression, etc.) as a result of an alkaloid stimulus. Alkaloids are a large group of nitrogenous substances found in naturally in plants, many of which have extracts that are pharmacologically active.

Identifier: GO:0071312
Parent terms: is a response to alkaloid; is a cellular response to nitrogen compound
Child terms with annotated genes: cellular response to caffeine (8); cellular response to cocaine (7); cellular response to isoquinoline alkaloid (3); cellular response to staurosporine (5); cellular response to camptothecin (4)
Aspect: biological process
Evidence codes: IBA biological aspect of ancestor; IDA direct assay; IEA electronic annotation; ISS sequence or structural similarity

Genes annotated directly (4):
- TRPV1 (transient receptor potential cation channel subfamily V member 1): involved in, ISS
- MDM2 (MDM2 proto-oncogene): involved in, IEA
- HTR1B (5-hydroxytryptamine receptor 1B): involved in, IDA PMID:1315531
- PPP1R1B (protein phosphatase 1 regulatory inhibitor subunit 1B): involved in, IBA

Further genes annotated to more specific terms (27):
ACOD1, ADCY8, BLM, CACNA1S, CASP3, CASP6, CASP7, CASQ2, CCNA2, CRHBP, GSTM2, MTRNR2L5, NEDD8, OPRM1, PPP1R9B, RAD51, RYR1, RYR2, RYR3, SLC1A1, SLC1A2, SLC1A3, SLC34A1, SLC8A1, SPIDR,
TGM2, TRPA1
